Panel: Mendeliome (part 14 of 24)
Species: Homo sapiens
Database: PanelApp Australia gene panels (green: diagnostic grade; amber: borderline; red: low evidence)
Description: This panel was developed and is maintained by VCGS, and contains genes currently associated with Mendelian gene disorders. This excludes genes listed in the Incidentalome. It is a consensus panel used by RMH.

Genes on the panel, continued:
- BMPR1B (bone morphogenetic protein receptor type 1B): green, (both monoallelic and biallelic; Acromesomelic dysplasia, Demirhan type, MIM# 609441; Brachydactyly, type A1, D, MIM# 616849) PMID:15805157 PMID:24129431
- CCNO: green, (biallelic; Ciliary dyskinesia, primary, 29, MIM# 615872) PMID:24747639 PMID:31765523
- COL11A1: green, (both monoallelic and biallelic (but biallelic mutations cause a more severe disease form); Fibrochondrogenesis 1 (MIM#228520); Marshall syndrome (MIM#154780)) PMID:25073711 PMID:30245514
- OSR2: green, (monoallelic; Skeletal dysplasia, MONDO:0018230, OSR2-related) PMID:41424369 PMID:21262216
- CHRDL1: green, (x-linked; Megalocornea OMIM# 309300) PMID:25093588
- MTMR2: green, (biallelic; Charcot-Marie-Tooth disease, type 4B1, 601382; MONDO:0011066) PMID:10802647 PMID:16249189
- EOMES: red, (biallelic; Microcephaly, MONDO:0001149, EOMES-related) PMID:17353897
- CEP89 (centrosomal protein 89): amber, (biallelic; Mitochondrial complex IV deficiency, MIM#220110) PMID:23575228
- PHLDB1: amber, (biallelic; Osteogenesis imperfecta, type XXIII, MIM# 620639) PMID:36543534
- EPS8: green, (biallelic; Autosomal recessive nonsyndromic hearing loss 102 MONDO:0014428) PMID:24741995 PMID:27344577
- MT-TM: green, (mitochondrial; mitochondrial disease (MONDO:0044970), MT-TM-related) PMID:9633749 PMID:24711008
- CCNK: green, (monoallelic; CCNK-related neurodevelopmental disorder-severe intellectual disability-facial dysmorphism syndrome  MONDO:0035775) PMID:41101726 PMID:37597256
- RARS1: green, (biallelic; Leukodystrophy, hypomyelinating, 9 MIM# 616140) PMID:31814314
- IL1RN: green, (biallelic; Interleukin 1 receptor antagonist deficiency, MIM# 612852) PMID:19494218 PMID:32819369
- MCFD2 (multiple coagulation factor deficiency 2, ER cargo receptor complex subunit): green, (biallelic; Factor V and factor VIII, combined deficiency of, MIM# 613625; MONDO:0013331) PMID:12717434 PMID:16304051
- COX15: green, (biallelic; Mitochondrial complex IV deficiency, nuclear type 6, MIM# 615119) PMID:33746038 PMID:32232962
- ARHGAP42: red, (biallelic; Interstitial lung disease; systemic hypertension) PMID:34232960
- LZTFL1: green, (biallelic; Bardet-Biedl syndrome 17 (MIM#615994)) PMID:22510444 PMID:23692385
- IGSF1: green, (x-linked; Hypothyroidism, central, and testicular enlargement, MIM# 300888) PMID:27310681 PMID:30086211
- TANC2: green, (monoallelic; Intellectual disability; autism) PMID:31616000
- CCDC134: green, (biallelic; Osteogenesis imperfecta, type XXII, MIM#619795) PMID:32181939 PMID:34204301
- MARVELD2: green, (biallelic; Deafness, autosomal recessive 49, MIM# 610153) PMID:17186462 PMID:18084694
- MCM6 (minichromosome maintenance complex component 6): green, (monoallelic; Neurodevelopmental disorder, MONDO:0700092, MCM6-related; Lactase persistence/nonpersistence 223100) PMID:37198333
- ANKRD26 (ankyrin repeat domain 26): green, (monoallelic; Thrombocytopaenia 2, MIM# 188000) PMID:21211618
- CCDC57: red, (biallelic; Visceral heterotaxy, MONDO:0018677, CCDC57-related) PMID:41758249
- CSF2RA: green, (biallelic; Surfactant metabolism dysfunction, pulmonary, 4, MIM# 300770) PMID:20622029 PMID:25425184
- ZRSR2: green, (x-linked; Orofaciodigital syndrome XXI, MIM# 301132) PMID:38158857
- SLC51A: red, (biallelic; Cholestasis, progressive familial intrahepatic, 6, MIM# 619484) PMID:31863603
- TRIM22: green, (biallelic; Inflammatory bowel disease) PMID:26836588
- STIM1: green, (both monoallelic and biallelic; Immunodeficiency 10	612783; Myopathy, tubular aggregate, 1	160565) PMID:31448844
- WDR44: green, (x-linked; Ciliopathy, MONDO:0005308, WDR44-related)
- PPA1: red, (biallelic; Galactosaemia, MONDO:0018116) PMID:37999237
- TMCO1: green, (biallelic; Craniofacial dysmorphism, skeletal anomalies, and mental retardation syndrome, MIM# 213980) PMID:20018682 PMID:23320496
- DLGAP5: green, (biallelic; Infertility disorder, MONDO:0005047, DLGAP5-related) PMID:40796344
- FHL1: green, (x-linked; Reducing body myopathy MONDO:0019948; X-linked Emery-Dreifuss muscular dystrophy MONDO:0010680) PMID:19716112 PMID:20186852
- ACVR1: green, (monoallelic; Fibrodysplasia ossificans progressiva, MIM# 135100; Congenital heart disease) PMID:16642017 PMID:29089047
- HEXB: green, (biallelic; Sandhoff disease, infantile, juvenile, and adult forms, MIM# 268800; MONDO:0010006)
- PIGO: green, (biallelic; Hyperphosphatasia with mental retardation syndrome 2, MIM# 614749, MONDO:0013882) PMID:22683086 PMID:31698102
- ECE1: red, (monoallelic; Hirschsprung disease, cardiac defects, and autonomic dysfunction, OMIM # 613870) PMID:9915973 PMID:9449665
- IL12RB1: green, (biallelic; Immunodeficiency 30, MIM# 614891) PMID:9603733 PMID:9603732
- CCBE1: green, (biallelic; Hennekam lymphangiectasia- lymphoedema syndrome MIM# 235510; lymphangiectasia and lymphoedema) PMID:19935664 PMID:19911200
- TRIM8: green, (monoallelic; Focal segmental glomerulosclerosis and neurodevelopmental syndrome, MIM# 619428; Intellectual disability) PMID:30244534 PMID:27346735
- POMK (protein O-mannose kinase): green, (biallelic; Muscular dystrophy-dystroglycanopathy (congenital with brain and eye anomalies), type A, 12, MIM# 615249; Muscular dystrophy-dystroglycanopathy (limb-girdle), t) PMID:32907597 PMID:31833209
- PAX5: green, (both monoallelic and biallelic; Neurodevelopmental disorder MONDO:0700092, PAX5-related; Hypogammaglobulinaemia) PMID:35094443 PMID:31452935
- MT-TH: green, (mitochondrial; Mitochondrial disease (MONDO:0044970), MT-TH-related) PMID:12682337 PMID:14967777
- DNMT3A: green, (monoallelic; Tatton-Brown-Rahman syndrome, MIM# 615879; Heyn-Sproul-Jackson syndrome, MIM# 618724) PMID:30478443 PMID:24614070
- POU1F1: green, (both monoallelic and biallelic; Pituitary hormone deficiency, combined, 1 MIM# 613038; pituitary hypoplasia) PMID:1302000 PMID:1472057
- IFT54: green, (biallelic; Senior-Loken syndrome 9, MIM# 616629; MONDO:0014712) PMID:26487268 PMID:18364699
- FGF9: green, (monoallelic; Multiple synostoses syndrome 3, OMIM # 612961; Craniosynostosis) PMID:33140402 PMID:28730625
- GUCY2D: green, (both monoallelic and biallelic; GUCY2D-related dominant retinopathy MONDO:0100441; GUCY2D-related recessive retinopathy MONDO:0100453) PMID:35314386 PMID:35205358
- IFT140: green, (both monoallelic and biallelic; IFT140-related recessive ciliopathy MONDO:0100509; Short-rib thoracic dysplasia 9 with or without polydactyly, MIM# 266920) PMID:22503633 PMID:23418020
- RSF1: green, (monoallelic; Neurodevelopmental disorder, MONDO:0700092, RSF1-related) PMID:41606215
- WDTC1: amber, (monoallelic; Neurodevelopmental disorder MONDO:0700092, WDTC1-related) PMID:41793087
- SLX4: green, (biallelic; Fanconi anaemia, complementation group P, MIM# 613951; MONDO:0013499) PMID:21240275 PMID:21240277
- MON1A: amber, (biallelic; Congenital diarrhea MONDO:0000824) PMID:40174224
- GABBR2: green, (monoallelic; Neurodevelopmental disorder with poor language and loss of hand skills, 617903) PMID:29100083 PMID:28061363
- MDGA2: green, (biallelic; MDGA2-related neurodevelopmental disorder MONDO:0700092) PMID:40168357
- TMEM165: green, (biallelic; Congenital disorder of glycosylation, type IIk, MIM# 614727; TMEM165-CDG, MONDO:0013870) PMID:22683087 PMID:28323990
- CFAP44: green, (biallelic; spermatogenic failure MONDO:0004983) PMID:28552195 PMID:29277146
- ERCC8: green, (biallelic; Cockayne syndrome, type A, MIM# 216400; MONDO:0019569) PMID:7664335 PMID:19894250
- SIK3: amber, (biallelic; Spondyloepimetaphyseal dysplasia, Krakow type - #618162) PMID:30232230 PMID:22318228
- PRPF31: green, (monoallelic; Retinitis pigmentosa 11, MIM#600138) PMID:32014492
- WFDC2: green, (biallelic; Bronchiectasis and nasal polyposis, MIM# 620984) PMID:38626355
- KLF7: green, (monoallelic; Neurodevelopmental disorder (MONDO:0700092), KLF7-related) PMID:29251763
- CHTF18: green, (monoallelic; Neurodevelopmental disorder MONDO#0700092, CHTF18-related) PMID:40717333
- HADHB: green, (biallelic; Trifunctional protein deficiency, MIM# 609015) PMID:30682426 PMID:28515471
- CLDN19: green, (biallelic; Hypomagnesaemia 5, renal, with ocular involvement, MIM#248190) PMID:17033971 PMID:22422540
- UBR1: green, (biallelic; Johanson-Blizzard syndrome (MIM#243800)) PMID:24599544
- KDM5B (lysine demethylase 5B): green, (both monoallelic and biallelic (but biallelic mutations cause a more severe disease form); Mental retardation, autosomal recessive 65 MIM#618109; Neurodevelopmental disorder (MONDO#0700092), KDM5B-related, autosomal dominant) PMID:29276005 PMID:30217758
- PTPRO: green, (biallelic; Nephrotic syndrome, type 6, MIM# 614196) PMID:21722858 PMID:34546508
- TIMCC: red, (monoallelic; Meniere's disease) PMID:40714634
- ARF3: green, (monoallelic; Neurodevelopmental disorder, MONDO:0700092, ARF3-related) PMID:34346499 PMID:36369169
- ADAMTS19: green, (biallelic; Cardiac valvular dysplasia 2, MIM# 620067) PMID:31844321 PMID:32323311
- FRYL: amber, (monoallelic; Pan-Chung-Bellen syndrome, MIM# 621049) PMID:38479391
- NSUN6: green, (biallelic; Intellectual developmental disorder, autosomal recessive 82, MIM# 620779) PMID:37226891
- UQCC2: green, (biallelic; Mitochondrial complex III deficiency, nuclear type 7 - MIM#615824) PMID:24385928 PMID:28804536
- SLC35A3: green, (biallelic; Arthrogryposis, mental retardation, and seizures OMIM #615553; Skeletal dysplasia) PMID:28777481 PMID:28328131
- CCDC22: green, (x-linked; Ritscher-Schinzel syndrome 2, MIM# 300963) PMID:21826058 PMID:24916641
- ZC4H2: green, (x-linked; Wieacker-Wolff syndrome, MIM# 314580) PMID:23623388 PMID:34322088
- CFH: green, (both monoallelic and biallelic (but biallelic mutations cause a more severe disease form); Basal laminar drusen MIM#126700; Complement factor H deficiency MIM#609814) PMID:27572114 PMID:25814826
- PLAAT3: green, (biallelic; Lipodystrophy, familial partial, type 9, MIM# 620683)
- ESAM: green, (biallelic; Neurodevelopmental disorder with intracranial haemorrhage, seizures, and spasticity, MIM# 620371) PMID:36996813
- RPL10L: amber, (both monoallelic and biallelic; Male infertility MONDO:0005372, RPL10L-related) PMID:32111475 PMID:39625557
- SLC13A1: amber, (biallelic; sulfation-related bone disorder MONDO:0019688, SLC13A1-related) PMID:36175384 PMID:39925707
- CHD3: green, (monoallelic; Snijders Blok-Campeau syndrome (618205)) PMID:30397230
- SEPTIN12: green, (both monoallelic and biallelic; Spermatogenic failure 10, MIM#614822) PMID:22479503 PMID:22275165
- CTNNBL1 (catenin beta like 1): amber, (biallelic; Immunodeficiency 99 with hypogammaglobulinemia and autoimmune cytopenias, MIM# 619846) PMID:32484799
- TDRD12: green, (biallelic; Spermatogenic failure, MONDO:0004983, TDRD12-related) PMID:40750267 PMID:39122675
- SMC5: green, (biallelic; Atelis syndrome 2, MIM# 620185) PMID:36333305
- PLIN1: green, (monoallelic; PLIN1-related familial partial lipodystrophy, MONDO:0013478) PMID:21345103 PMID:31504636
- SLC18A3: green, (biallelic; Myasthenic syndrome, congenital, 21, presynaptic, MIM#617239) PMID:27590285 PMID:20123977
- USP9Y: amber, (other; Spermatogenic failure, Y-linked, 2, MIM#415000) PMID:10581029 PMID:17213277
- UBE2A: green, (x-linked; Mental retardation, X-linked syndromic, Nascimento-type (MIM#300860)) PMID:24053514 PMID:16909393
- EMB: red, (monoallelic; Hirschsprung disease -  MONDO:0018309, EMB-related)
- WDR11: green, (both monoallelic and biallelic; Intellectual developmental disorder, autosomal recessive 78, MIM#	620237; Hypogonadotropic hypogonadism 14 with or without anosmia MIM #614858) PMID:34413497
- GNB3: green, (biallelic; Night blindness, congenital stationary, type 1H, MIM# 617024) PMID:27063057 PMID:17065478
- CEP120: green, (biallelic; Joubert syndrome 31, MIM# 617761; Short-rib thoracic dysplasia 13 with or without polydactyly, MIM# 616300) PMID:27208211 PMID:33486889
- CA8: green, (unknown)
- ZNF185: red, (x-linked; Azoospermia MONDO:0100459, ZNF185-related; Cerebrooculonasal syndrome MONDO:0011575, ZNF185-related) PMID:39267058 PMID:41404552
- TNFSF4: red, (monoallelic; {Myocardial infarction, susceptibility to} 608446)
- GCGR: green, (biallelic; Mahvash disease, MIM#	619290) PMID:19657311 PMID:25695890
- PSAT1: green, (biallelic; Neurometabolic disorder due to serine deficiency MONDO:0018162, PSAT1-related) PMID:32077105
- PHF8: green, (x-linked; Mental retardation syndrome, X-linked, Siderius type, MIM#300263) PMID:17661819 PMID:17594395
- TRU-TCA1-1: amber, (biallelic; Inherited thyroid metabolism disease, MONDO:0045046, TRU-TCA1-1 related) PMID:26854926 PMID:34956927
- NPPA: amber, (both monoallelic and biallelic; Atrial fibrillation, familial, 6, (MIM#612201)) PMID:18614783 PMID:20064500
- IL2RG: green, (x-linked; Combined immunodeficiency, X-linked, moderate MIM# 312863; Severe combined immunodeficiency, X-linked MIM# 300400) PMID:20301584 PMID:8462096
- ARPC1B (actin related protein 2/3 complex subunit 1B): green, (biallelic; Platelet abnormalities with eosinophilia and immune-mediated inflammatory disease 617718) PMID:28368018 PMID:33679784
- CD320: amber, (biallelic; Methylmalonic aciduria, transient, due to transcobalamin receptor defect MIM#613646; Disorders of cobalamin absorption, transport and metabolism) PMID:29663633 PMID:27604308
- LHX4: green, (monoallelic; Pituitary hormone deficiency, combined, 4, MIM# 262700)
- SIX2: red, (monoallelic; CAKUT, MONDO:0019719, SIX2-related) PMID:24429398
- PEX12 (peroxisomal biogenesis factor 12): green, (biallelic; Peroxisome biogenesis disorder 3A (Zellweger) - MIM#614859; Peroxisome biogenesis disorder 3B - MIM#266510)
- LINGO4: green, (biallelic; Neurodevelopmental disorder (MONDO:0700092), LINGO4-related) PMID:33098801
- EEF1A2: green, (monoallelic; Mental retardation, autosomal dominant 38, MIM# 616393; MONDO:0014617) PMID:24697219 PMID:32196822
- AKAP3: amber, (biallelic; spermatogenic failure MONDO:0004983) PMID:35228300 PMID:31969357
- SLC26A7: green, (biallelic; Congenital hypothyroidism, MONDO:0018612, SLC26A7-related) PMID:34780050 PMID:32486989
- CAMK2D: green, (monoallelic; Neurodevelopmental disorder (MONDO#0700092), CAMK2D-related) PMID:38272033
- HS6ST2: green, (x-linked; X-linked syndromic intellectual disability MONDO:0020119) PMID:40686562 PMID:30471091
- KMT2D: green, (monoallelic; Kabuki syndrome 1, MIM# 147920; Branchial arch abnormalities, choanal atresia, athelia, hearing loss, and hypothyroidism syndrome (BCAHH), MIM#620186) PMID:31949313 PMID:32083401
- CRYGA (crystallin gamma A): red, (monoallelic; Cataract) PMID:30450742 PMID:28839118
- EIF2AK4: green, (biallelic; Pulmonary venoocclusive disease 2, MIM#234810) PMID:24292273 PMID:24135949
- KRT5: green, (both monoallelic and biallelic; Epidermolysis bullosa MONDO:0006541, KRT5-related; Dowling-Degos disease 1, MIM# 179850)
- EIF2AK3: green, (biallelic; Wolcott-Rallison syndrome MONDO:0009192; neonatal diabetes mellitus) PMID:10932183 PMID:12960215
- CYP24A1: green, (biallelic; Hypercalcaemia, infantile, 1, MIM# 143880; MONDO:0020739) PMID:21675912 PMID:22047572
- ALDH1L2: red, (biallelic; pruritic ichthyosis, severe diffuse hypomyelination seen on MRI, and abnormal lipid peaks) PMID:33168096
- C1QA: green, (biallelic; C1q deficiency, MIM# 613652) PMID:9225968 PMID:21654842
- CHD2: green, (monoallelic; Epileptic encephalopathy, childhood-onset (MIM # 615369))
- HYOU1: green, (biallelic; Immunodeficiency 59 and hypoglycemia, MIM#	233600) PMID:27913302
- UQCRH: amber, (biallelic; Mitochondrial complex III deficiency, nuclear type 11, MIM#620137) PMID:34750991
- STEAP3: red, (both monoallelic and biallelic; Severe congenital hypochromic anemia with ringed sideroblasts, MONDO:0014094) PMID:22031863 PMID:25515317
- MPDU1: green, (biallelic; Congenital disorder of glycosylation, type If, MIM# 609180; MPDU1-CDG, MONDO:0012211) PMID:11733564 PMID:11733556
- TEDC1: green, (biallelic; Primary microcephaly, MONDO:0016660) PMID:39979680 PMID:38252227
- PAFAH1B1: green, (monoallelic; Lissencephaly 1, MIM# 607432; Subcortical laminar heterotopia, MIM# 607432) PMID:11754098 PMID:18285425
- TPM2: green, (both monoallelic and biallelic; Arthrogryposis, distal, type 1A 108120; Arthrogryposis, distal, type 2B4 108120) PMID:32092148 PMID:27726070
- DBR1: green, (biallelic; {Encephalitis, acute, infection (viral)-induced, susceptibility to, 11}, MIM# 619441; Viral infections of the brainstem)
- CSNK1A1: amber, (monoallelic; Infantile spasms, MONDO:0018097, CSNK1A1-related) PMID:40156289
- H19: red, (monoallelic; Phenotypes resulting from gene over expression: Silver-Russell Syndrome (proven effects of dosage alteration rather than gene muation); Affected tissue: all) PMID:20007505 PMID:15743916
- CNGA3: green, (biallelic; Achromatopsia 2, MIM# 216900) PMID:9662398 PMID:11536077
- FGF8: green, (monoallelic; Hypogonadotropic hypogonadism 6 with or without anosmia, MIM# 612702; Hypoplastic femurs and pelvis, MIM#619545) PMID:34433009 PMID:32664970
- SYNJ1 (synaptojanin 1): green, (biallelic; Developmental and epileptic encephalopathy 53, MIM# 617389; Parkinson disease 20, early-onset, MIM# 615530) PMID:32435303 PMID:27435091
- ANAPC7: amber, (biallelic; Ferguson-Bonni neurodevelopmental syndrome, MIM# 619699) PMID:34942119
- AVP: green, (monoallelic; Diabetes insipidus, neurohypophyseal MIM#125700) PMID:6526016 PMID:1840604
- AANAT: red, (monoallelic; Delayed sleep phase, susceptibility to) PMID:12736803
- DNAJB13: green, (biallelic; Ciliary dyskinesia, primary, 34, MIM# 617091) PMID:27486783
- PPP1R13L: green, (biallelic; Arrhythmogenic cardiomyopathy with or without ectodermal abnormalities, MIM#620519) PMID:32666529 PMID:28864777
- CDK8: green, (monoallelic; Intellectual disability; dysmorphism) PMID:30905399
- VPS18: red, (monoallelic; Inborn error of immunity, MONDO:0003778) PMID:41526335
- ATP6V1C2: red, (biallelic; Distal renal tubular acidosis) PMID:31959358
- ELP1: green, (both monoallelic and biallelic; Dysautonomia, familial MIM#223900; paediatric medulloblastoma) PMID:11179008 PMID:32296180
- MDM2: red, (biallelic; Lessel-Kubisch syndrome, MIM# 618681) PMID:28846075
- TCTN1: green, (biallelic; Joubert syndrome 13, MIM# 614173; MONDO:0013608) PMID:31302911 PMID:28631893
- RNU5B-1: green, (monoallelic; Neurodevelopmental disorder with seizures and joint laxity, MIM# 621302) PMID:40442284
- AASS: amber, (biallelic; Hyperlysinemia, MIM# 238700) PMID:23570448
- MTHFD1: green, (biallelic; Combined immunodeficiency and megaloblastic anemia with or without hyperhomocysteinaemia MIM # 617780) PMID:32414565 PMID:19033438
- CCDC88C: green, (both monoallelic and biallelic; Spinocerebellar ataxia 40, MIM#616053; Hydrocephalus, nonsyndromic, autosomal recessive 236600) PMID:23042809 PMID:21031079
- MTFMT: green, (biallelic; Combined oxidative phosphorylation deficiency 15, MIM# 614947; Mitochondrial complex I deficiency, nuclear type 27, MIM# 618248) PMID:21907147 PMID:23499752
- MYO15A: green, (biallelic; Deafness, autosomal recessive 3, MIM# 600316; autosomal recessive nonsyndromic deafness 3 MONDO:0010860) PMID:27375115 PMID:26226137
- CACNA1A: green, (both monoallelic and biallelic; Developmental and epileptic encephalopathy 42, MIM# 617106) PMID:34267336
- TNNI3K: green, (monoallelic; Cardiac conduction disease with or without dilated cardiomyopathy, MIM#	616117) PMID:30010057 PMID:29355681
- NOS2: red, (unknown; {Malaria, resistance to} 611162; Disseminated CMV disease) PMID:12433515 PMID:31995689
- BCL10: green, (biallelic; Immunodeficiency 37, MIM# 616098) PMID:25365219 PMID:32008135
- COX14: amber, (biallelic; Mitochondrial complex IV deficiency, nuclear type 10, MIM#619053) PMID:22243966
- TPH2 (tryptophan hydroxylase 2): red, (monoallelic; {Attention deficit-hyperactivity disorder, susceptibility to, 7} 613003) PMID:18347598
- DSPP: green, (monoallelic; Deafness, autosomal dominant 39, with dentinogenesis - MIM#605594; Dentin dysplasia, type II - MIM#125420) PMID:18456718 PMID:11175779
- SLC25A15: green, (biallelic; Hyperornithinaemia-hyperammonaemia-homocitrullinaemia syndrome , MIM#238970) PMID:10369256 PMID:19242930
- TDP2: green, (biallelic; Spinocerebellar ataxia, autosomal recessive 23; OMIM #616949) PMID:31410782 PMID:30109272
- HSD17B4: green, (biallelic; D-bifunctional protein deficiency, AR (MIM#261515); Perrault syndrome 1, AR (MIM#233400)) PMID:27790638
- TTI2: green, (biallelic; Mental retardation, autosomal recessive 39, MIM#615541) PMID:32061250 PMID:23956177
- PRPS1 (phosphoribosyl pyrophosphate synthetase 1): green, (x-linked; PRPS1 deficiency disorder MONDO:0100061; Phosphoribosylpyrophosphate synthetase superactivity MIM#300661) PMID:32781272 PMID:17701896
- SEZ6: red, (biallelic; Nonsyndromic genetic hearing loss MONDO:0019497, SEZ6-related) PMID:34135477
- NEMF: green, (both monoallelic and biallelic; Intellectual developmental disorder with speech delay and axonal peripheral neuropathy, MIM#	619099; Intellectual disability) PMID:32934225
- EXOSC3: green, (biallelic; Pontocerebellar hypoplasia, type 1B, MIM# 614678) PMID:22544365 PMID:23284067
- ARHGAP24 (Rho GTPase activating protein 24): red, (monoallelic; FSGS, MONDO:0005363, ARHGAP24-related) PMID:21911940
- CAV1: green, (both monoallelic and biallelic; Lipodystrophy, familial partial, type 7, autosomal dominant MIM# 606721; Lipodystrophy, congenital generalized, type 3, autosomal recessive, MIM# 612526) PMID:18237401 PMID:25898808
- DRD5: red, (unknown)
- AGO2: green, (monoallelic; Lessel-Kreienkamp syndrome (LESKRES), MIM#619149; Intellectual disability) PMID:33199684
- ARR3: green, (other; Myopia 26, X-linked, female-limited MIM#301010) PMID:27829781 PMID:35001458
- CNGB3: green, (biallelic; Achromatopsia 3, MIM# 262300) PMID:17265047
- CTSC (cathepsin C): green, (biallelic; Haim-Munk syndrome MIM#245010; Papillon-Lefevre syndrome MIM#245000) PMID:11106356 PMID:32601924
- ICE1: amber, (biallelic; Intellectual disability (MONDO:0001071), ICE1-related)
- SLC7A8: red, (biallelic; Cataract, MONDO:0005129, SLC7A8-related) PMID:40229141 PMID:31231240
- SLCO2A1: green, (both monoallelic and biallelic; Hypertrophic osteoarthropathy, primary, autosomal dominant, MIM# 167100; Hypertrophic osteoarthropathy, primary, autosomal recessive 2, MIM# 614441) PMID:23509104 PMID:27134495
- MVD: green, (monoallelic; Porokeratosis 7, multiple types, MIM# 614714; Nonsyndromic genetic hearing loss MONDO:0019497, MVD-related, AR) PMID:30942823 PMID:33491095
- MAP1B: green, (monoallelic; Intellectual disability; seizures) PMID:31317654 PMID:30150678
- SMPD4 (sphingomyelin phosphodiesterase 4): green, (biallelic; Neurodevelopmental disorder with microcephaly, arthrogryposis, and structural brain anomalies (MIM#618622)) PMID:31495489
- RFX6: green, (both monoallelic and biallelic (but biallelic mutations cause a more severe disease form); Mitchell-Riley syndrome, MIM#	615710) PMID:20148032 PMID:25048417
- GPI: green, (biallelic; Hemolytic anemia, nonspherocytic, due to glucose phosphate isomerase deficiency, MIM# 613470)
- KCTD3: green, (biallelic; Neurodevelopmental disorder MONDO:0700092, KCTD3-related) PMID:29406573
- MYMX: green, (biallelic; Carey-Fineman-Ziter syndrome MONDO:0009700) PMID:35642635
- WIPF1 (WAS/WASL interacting protein family member 1): green, (biallelic; Wiskott-Aldrich syndrome 2 MIM# 614493; Reduced T cells) PMID:22231303 PMID:27742395
- CRAT: amber, (biallelic; Neurodegeneration with brain iron accumulation 8, MIM#	617917; Leigh syndrome) PMID:29395073 PMID:31448845
- GARS1: green, (both monoallelic and biallelic; Mitochondrial disease (MONDO:0044970), GARS1-related; Spinal muscular atrophy, infantile, James type, MIM# 619042) PMID:17101916 PMID:22462675
- SLC35D1: green, (biallelic; Schneckenbecken dysplasia, MIM 269250, MONDO:0010013; O-xylosyl/N-acetylgalactosaminylglycan synthesis deficiencies (Disorders of protein O-glycosylation)) PMID:31423530 PMID:19508970
- WASHC5: green, (monoallelic; Ritscher-Schinzel syndrome 1, MIM# 220210; Spastic paraplegia 8, autosomal dominant, MIM# 603563) PMID:17160902 PMID:23455931
- ATP11A: green, (monoallelic; Leukodystrophy, hypomyelinating, 24 , MIM# 619851Deafness, autosomal dominant 84 MIM#619810) PMID:35278131
- CALU: red, (unknown)
- IGFBP7: amber, (biallelic; Retinal arterial macroaneurysm with supravalvular pulmonic stenosis MIM#614224) PMID:34519236 PMID:31730227
- KCNA1: green, (monoallelic; Episodic ataxia/myokymia syndrome, MIM# 160120; Epilepsy, MONDO:0005027, KCNA1-related) PMID:11026449 PMID:32316562
- ATP2C2: red, (monoallelic; language impairment, HP:0002463) PMID:33864365 PMID:28440294
- KMT2B: green, (monoallelic; Dystonia 28, childhood-onset 617284; MONDO:0015004) PMID:27839873 PMID:27992417
- CAPN1: green, (biallelic; Spastic paraplegia 76, autosomal recessive, MIM#616907; MONDO:0014827) PMID:27153400 PMID:27320912
- ARSG: green, (biallelic; Usher syndrome, type IV, MIM# 618144) PMID:29300381 PMID:20679209
- SLC24A1: green, (biallelic; Night blindness, congenital stationary (complete), 1D, autosomal recessive, MIM#613830, MONDO:0013450) PMID:35486108 PMID:35446361
- PPOX: green, (both monoallelic and biallelic; Porphyria variegata , MIM#176200; Variegate porphyria, childhood-onset, MIM# 620483) PMID:12357337 PMID:32247286
- CSMD1: green, (biallelic; complex neurodevelopmental disorder MONDO:0100038)
- ZFYVE19: green, (biallelic; Cholestasis) PMID:32737136
- P4HA1: red, (biallelic; Joint hypermobility; Contractures) PMID:28419360
- ATP5F1A: green, (monoallelic; Mitochondrial complex V (ATP synthase) deficiency, nuclear type 4A (MIM#620358); Combined oxidative phosphorylation deficiency 22 616045) PMID:23599390 PMID:34954817
- CNTN4: red, (monoallelic; complex neurodevelopmental disorder, MONDO:0100038)
- VCAN: green, (monoallelic; Wagner syndrome 1, MIM# 143200) PMID:16877430 PMID:22739342
- GSX2: green, (biallelic; Diencephalic-mesencephalic junction dysplasia syndrome 2	618646) PMID:39119454
- TGIF1: green, (monoallelic; Holoprosencephaly 4, MIM# 142946; MONDO:0007734) PMID:10835638 PMID:16323008
- YIPF5: green, (biallelic; Microcephaly, epilepsy, and diabetes syndrome 2 , MIM#619278) PMID:33164986
- CYB5A: green, (biallelic; Methemoglobinaemia and ambiguous genitalia, MIM# 250790) PMID:22170710 PMID:32051920
- EXT2: green, (both monoallelic and biallelic; Exostoses, multiple, type 2 MIM#133701; Seizures, scoliosis, and macrocephaly syndrome, MIM#616682)
- ALPI: amber, (biallelic; Inflammatory bowel disease, MONDO:0005265, ALPI-related) PMID:29567797 PMID:32084423
- MECR: green, (biallelic; Dystonia, childhood-onset, with optic atrophy and basal ganglia abnormalities, MIM# 617282; MONDO:0015003) PMID:27817865 PMID:33401012
- USB1: green, (biallelic; Poikiloderma with neutropaenia, MIM# 604173; MONDO:0011405) PMID:25044170 PMID:27612988
- KCNK9: green, (monoallelic; Birk-Barel syndrome, MIM# 612292; MONDO:0012856) PMID:28333430 PMID:27151206
- PROP1: green, (biallelic; Pituitary hormone deficiency, combined, 2 MIM# 262600; Ateliotic dwarfism with hypogonadism) PMID:20301521 PMID:31090814
- PPM1E: red, (unknown)
- CBX2: red, (biallelic; 46XY sex reversal 5, MIM# 613080) PMID:19361780 PMID:31719618
- MRE11: green, (biallelic; Ataxia-telangiectasia-like disorder 1, MIM# 604391; MONDO:0024557) PMID:10612394 PMID:11371508
- ATG4A: red, (x-linked; infectious meningitis MONDO:0004796) PMID:33310865
- PRR12 (proline rich 12): green, (monoallelic; Neuroocular syndrome, MIM#619539; Intellectual disability) PMID:33314030 PMID:29556724
- FZD4: green, (monoallelic; Exudative vitreoretinopathy 1, MIM# 133780) PMID:21097938 PMID:33302760
- CTSO: red, (monoallelic; Brain aneurysm, MONDO:0005291, CTSO-related) PMID:41508845
- STAT5B: green, (both monoallelic and biallelic; Growth hormone insensitivity with immunodeficiency, MIM# 245590) PMID:29844444
- VAMP2: green, (monoallelic; Neurodevelopmental disorder with hypotonia and autistic features with or without hyperkinetic movements	618760; Intellectual disability) PMID:30929742
- GPX1: red, (biallelic; Haemolytic anaemia due to glutathione peroxidase deficiency MIM#614164) PMID:1131421 PMID:476008
- REEP1: green, (both monoallelic and biallelic (but biallelic mutations cause a more severe disease form); Spinal muscular atrophy, distal, autosomal recessive, 6, MIM#620011; Neuronopathy, distal hereditary motor, type VB MIM#614751) PMID:27066569 PMID:31872057
- MARS2: green, (biallelic; Combined oxidative phosphorylation deficiency 25, OMIM #616430; Spastic ataxia 3, autosomal recessive, OMIM #611390) PMID:25754315 PMID:16672289
- NARS2: green, (biallelic; Combined oxidative phosphorylation deficiency 24 - MIM#616239; Deafness, autosomal recessive 94 - MIM#618434) PMID:25385316 PMID:25807530
- HDAC1: red, (monoallelic; Congenital heart disease, MONDO:0005453)
- COQ7: green, (biallelic; Coenzyme Q10 deficiency, primary, 8 MIM#616733; Neuronopathy, distal hereditary motor, autosomal recessive 9, MIM# 620402) PMID:26084283 PMID:31240163
- MRPS28: red, (biallelic; Intrauterine growth retardation; developmental delay) PMID:30566640
- CPA6: red, (both monoallelic and biallelic; Epilepsy, familial temporal lobe, 5, MIM#614417; Febrile seizures, familial, 11, MIM#614418) PMID:25875328 PMID:21922598
- SARS2: green, (biallelic; Hyperuricemia, pulmonary hypertension, renal failure, and alkalosis, MIM#613845) PMID:24034276 PMID:21255763
- NLRP14: amber, (biallelic; Inherited oocyte maturation defect, MONDO:0014769, NLRP14-related and early embryo arrest) PMID:38060382
- BEST1: green, (both monoallelic and biallelic; Bestrophinopathy, autosomal recessive, MIM#	611809; Macular dystrophy, vitelliform, 2 MIM#	153700) PMID:29668979
- HNRNPA2B1: green, (monoallelic; oculopharyngeal muscular dystrophy, MONDO:0008116, OMIM#620460; Inclusion body myopathy with early-onset Paget disease with or without frontotemporal dementia 2) PMID:23455423 PMID:30279180
- ANKRD17: green, (monoallelic; Chopra-Amiel-Gordan syndrome, MIM# 619504; Intellectual disability) PMID:33909992
- LRSAM1: green, (both monoallelic and biallelic; Charcot-Marie-Tooth disease, axonal, type 2P, MIM# 614436; MONDO:0013753) PMID:20865121 PMID:22012984
- TECPR2: green, (biallelic; Spastic paraplegia 49, autosomal recessive, MIM# 615031; Autonomic-sensory neuropathy) PMID:23176824 PMID:26542466
- KSR2 (kinase suppressor of ras 2): red, (other; Obesity) PMID:29273807 PMID:24209692
- RPL18: amber, (monoallelic; Diamond-Blackfan anemia 18, MIM# 618310) PMID:28280134 PMID:32075953
- CA12: green, (biallelic; Hyperchlorhidrosis, isolated MIM#143860) PMID:21035102 PMID:21184099
- SLC35B2: amber, (biallelic; Leukodystrophy, hypomyelinating, 26, with chondrodysplasia, MIM# 620269)
- PRKCG (protein kinase C gamma): green, (monoallelic; Spinocerebellar ataxia 14, MIM# 605361) PMID:12644968 PMID:14676051
